Organism: Xenopus tropicalis
Source: Gene Ontology annotations
Aspect: cellular component
Evidence codes: IBA biological aspect of ancestor

Genes annotated directly: is active in, IBA (11):
- cdk5rap2 (CDK5 regulatory subunit associated protein 2)
- clip1 (CAP-Gly domain containing linker protein 1)
- clip2 (CAP-Gly domain containing linker protein 2)
- clip3 (CAP-Gly domain containing linker protein 3)
- clip4 (CAP-Gly domain containing linker protein family member 4)
- knstrn (kinetochore localized astrin (SPAG5) binding protein)
- mapre1
- mapre2
- mapre3
- nckap5l (NCK-associated protein 5-like)
- tbcb (tubulin folding cofactor B)

Genes annotated directly: colocalizes with, IBA (5):
- ckap5 (cytoskeleton associated protein 5)
- gas2l1 (growth arrest specific 2 like 1)
- gas2l2 (growth arrest specific 2 like 2)
- slain1 (SLAIN motif family member 1)
- slain2 (SLAIN motif family member 2)

GO term: microtubule plus-end
The growing (plus) end of a microtubule. In vitro, microtubules polymerize more quickly at the plus end than at the minus end. In vivo, microtubule growth occurs only at the plus end, and the plus end switches between periods of growth and shortening, a behavior known as dynamic instability.
Identifier: GO:0035371
Synonyms: growing microtubule plus end; microtubule plus end
Parent terms: is a microtubule end
